Organism: Drosophila melanogaster
Source: Gene Ontology annotations
Aspect: molecular function
Evidence codes: IPI physical interaction

Genes annotated directly (2):
- Set2 (SET domain containing 2): enables, IPI with Polr2A PMID:17560546
- slmb (supernumerary limbs): enables, IPI with ci PMID:16326393

Further genes annotated to more specific terms (15):
- hwt (heavyweight)
- Pi3K21B (Pi3K21B)
- csw (corkscrew)
- by (blistery)
- CG10887 (uncharacterized protein)
- Cbl (Cbl proto-oncogene)
- CG9098 (uncharacterized protein)
- vap (vacuolar peduncle)
- drk (downstream of receptor kinase)
- Pcif1 (Phosphorylated CTD-interacting factor 1)
- tplus3b (testis-specific Plus3 domain b)
- 14-3-3epsilon (14-3-3epsilon)
- Rtf1 (Rtf1)
- tplus3a (testis-specific Plus3 domain a)
- Atu (Another transcription unit)

GO term: phosphoprotein binding
Binding to a phosphorylated protein.
Identifier: GO:0051219
Synonyms: phosphorylated protein binding
Parent terms: is a protein binding
Child terms with annotated genes: protein phosphorylated amino acid binding (15)
